Organism: Homo sapiens
Source: Harmonizome dataset PFOCR Pathway Figure Associations 2024
Set type: pathway
Association: protein-pathway associations extracted from figures in published literature
Measurement: association by literature curation

Genes (11):
SMAD7, RHOA, SMURF2, TF, RAC1, CDC42, SMAD6, TRAF4, MTOR, PAK2, TRAF6

Set: PMC10975212__F5
Non-SMAD, non-canonical TGFB pathways (Pathway Figure Optical Character Recognition, )
Study: PMC10975212
Link: https://pfocr.wikipathways.org/figures/PMC10975212__F5.html
